# nhe1

Organism: Homo sapiens
Source: Harmonizome dataset GeneRIF Biological Term Annotations
Set type: biological term
Association: gene-biological term associations from literature-supported statements describing functions of genes
Measurement: association by literature curation

Genes (47):
AGTR1 AKT1 ARRB1 ATP1A1 BRAF CALM1 CAPN2 CD44 CHP1 CHP2 CIAPIN1 CREB1 DAXX E2F1 EDN1 EPB41 ERBB2 EZR HIF1A HSPA13 MAPK14 MMP14 MSN NEDD4 NFATC1
PLD2 PPARG PPP3CA PRKACA PRKCB RAC1 RDX RHOA SCN5A SLC16A1 SLC44A1 SLC4A2 SLC4A4 SLC4A7 SLC8A1 SLC9A1 SLC9A2 SLC9A4 SLC9A6 SOD2 TESC TLR4
